# TG(22:5(4Z,7Z,10Z,13Z,16Z)/18:1(11Z)/20:5(5Z,8Z,11Z,14Z,17Z))

Organism: Homo sapiens
Source: Harmonizome dataset HMDB Metabolites of Enzymes
Set type: metabolite
Association: protein-metabolite associations by manual literature curation
Measurement: association by literature curation

Genes (34):
- APOA1 (apolipoprotein A1)
- APOA4 (apolipoprotein A4)
- APOA5 (apolipoprotein A5)
- APOB (apolipoprotein B)
- APOC3 (apolipoprotein C3)
- APOE (apolipoprotein E)
- CD36 (CD36 molecule (CD36 blood group))
- CEL (carboxyl ester lipase)
- CES1 (carboxylesterase 1)
- CETP (cholesteryl ester transfer protein)
- CPT1A (carnitine palmitoyltransferase 1A)
- CPT1B (carnitine palmitoyltransferase 1B)
- CPT2 (carnitine palmitoyltransferase 2)
- DGAT1 (diacylglycerol O-acyltransferase 1)
- DGAT2 (diacylglycerol O-acyltransferase 2)
- LIPA (lipase A, lysosomal acid type)
- LIPC (lipase C, hepatic type)
- LIPE (lipase E, hormone sensitive type)
- LIPF (lipase F, gastric type)
- LIPG (lipase G, endothelial type)
- LPL (lipoprotein lipase)
- MGLL (monoglyceride lipase)
- MOGAT1 (monoacylglycerol O-acyltransferase 1)
- MOGAT2 (monoacylglycerol O-acyltransferase 2)
- MOGAT3 (monoacylglycerol O-acyltransferase 3)
- MTTP (microsomal triglyceride transfer protein)
- P4HB (prolyl 4-hydroxylase subunit beta)
- PLB1 (phospholipase B1)
- PNLIP (pancreatic lipase)
- PNLIPRP1 (pancreatic lipase related protein 1)
- PNLIPRP2 (pancreatic lipase related protein 2 (gene/pseudogene))
- PNPLA3 (patatin like domain 3, 1-acylglycerol-3-phosphate O-acyltransferase)
- PNPLA4 (patatin like domain 4, phospholipase and triacylglycerol lipase)
- SLC27A1 (solute carrier family 27 member 1)

Link: http://www.hmdb.ca/metabolites/HMDB54985
